Organism: Mus musculus
Source: TFLink, small-scale evidence

Targets (15):
- Acvr1 (activin A receptor, type 1): inferred by curator [TRRUST]; PMID 29087512, 21389977
- Ccng2 (cyclin G2): chromatin immunoprecipitation assay, inferred by curator [GTRD, TRRUST]; PMID 27924024, 29087512, 11559567
- Cd4 (CD4 antigen): inferred by curator [TRRUST]; PMID 10567522, 29087512
- Cdh1 (cadherin 1): inferred by curator [TRRUST]; PMID 29087512, 17655524
- Gata3 (GATA binding protein 3): chromatin immunoprecipitation assay, inferred by curator [GTRD, TRRUST]; PMID 10567522, 29087512, 27924024
- Il2 (interleukin 2): inferred by curator [TRRUST]; PMID 11893416, 10567522, 29087512
- Itga4 (integrin alpha 4): inferred by curator [TRRUST]; PMID 10567522, 29087512
- Itga7 (integrin alpha 7): inferred by curator [TRRUST]; PMID 16129691, 29087512
- Mia (MIA SH3 domain containing): inferred by curator [TRRUST]; PMID 29087512, 12133909
- Mitf (melanogenesis associated transcription factor): chromatin immunoprecipitation assay, inferred by curator [GTRD, TRRUST]; PMID 19515996, 29087512, 27924024
- Pkp3 (plakophilin 3): chromatin immunoprecipitation assay, inferred by curator [GTRD, TRRUST]; PMID 27924024, 29087512, 17391671
- Rbl2 (RB transcriptional corepressor like 2): chromatin immunoprecipitation assay, inferred by curator [GTRD, TRRUST]; PMID 27924024, 29087512, 11559567
- St3gal5 (ST3 beta-galactoside alpha-2,3-sialyltransferase 5): chromatin immunoprecipitation assay, inferred by curator [GTRD, TRRUST]; PMID 29087512, 27924024, 25643708
- Tgfb1 (transforming growth factor, beta 1): chromatin immunoprecipitation assay, inferred by curator [GTRD, TRRUST]; PMID 29087512, 27924024, 21389977
- Trp73 (transformation related protein 73): inferred by curator [TRRUST]; PMID 20807817, 29087512, 16007124, 11713281

Transcription factor: Zeb1 (zinc finger E-box binding homeobox 1)
